Organism: Mus musculus
Source: miEAA, GO Annotations indirect mature

microRNAs (12):
- mmu-miR-139-3p
- mmu-miR-145b
- mmu-miR-194-5p
- mmu-miR-1969
- mmu-miR-200b-3p
- mmu-miR-329-3p
- mmu-miR-362-3p
- mmu-miR-3967
- mmu-miR-466i-3p
- mmu-miR-5121
- mmu-miR-743a-3p
- mmu-miR-743b-3p

microRNA set: cranial nerve morphogenesis (GO:0021602)
